Kennedy's disease
Caenorhabditis elegans, Alliance of Genome Resources disease annotations

A spinal muscular dystrophy that has material basis in an X-linked recessive expansion of CAG triplet repeats (glutamine) in exon 1 of AR gene encoding the androgen receptor.

Identifier: DOID:0060161
Synonyms: KD; Kennedy disease; Kennedys disease; Kennedy spinal and bulbar muscular atrophy; Kennedy Syndrome; SBMA
Parent terms: is a X-linked recessive disease; is a spinal muscular atrophy; is a Nervous System Heredodegenerative Disorders
Evidence codes: IEA electronic annotation

Associated genes (2):
- pbs-6 (Proteasome subunit beta type-1): implicated via orthology, IEA based on Prosβ6 (Dme)
- apl-1 (Amyloid-beta-like protein): implicated via orthology, IEA based on APP (Hsa)
